Organism: Homo sapiens
Source: ChEA3 tissue library, urinary
Content: genes co-expressed with the factor in samples of this tissue

Co-expressed genes (300):
ZNF569, ZNF227, ZNF45, ZNF607, ZNF155, ZNF146, UBA2, ZFP30, ZNF573, ZNF529, RFX6, ZKSCAN2, TMPO, KLHL15, ZNF260, PARPBP, RNGTT, ARL5B, ZNF181, GABPA, PAXBP1, ZNF221, EDRF1, DCP2, SLF1,
LIG3, AGGF1, KRAS, PRKD3, NOL11, COCH, ZNF404, MRPS30, SMAD5, KRR1, ALG10B, CHRFAM7A, TASOR2, KIAA1586, EPHA7, DPY19L3, SYT9, TXNDC16, RIF1, TBX18, PANK3, CASP8AP2, CCSAP, CCNT1, NEDD1,
FANCM, WRN, GPR63, MSH6, CHML, RLIM, YTHDC2, NOL4, ORC3, RFC3, ALG10, ZNF304, PHIP, PM20D2, CHD1, SCML1, TMEM170B, HSPA14, FBXL21P, CDC40, IRS4, ZNF30, ZNF286A, ZNF711, FZD3,
RRP1B, ZNF614, NUP155, SASS6, LRCH2, AASDHPPT, ZDBF2, ASXL3, FAM184A, LTN1, ZBTB33, MIER3, ZNF845, SLFN11, ZNF322, ERCC8, BLM, ZBTB35, FAT3, RP6-24A23.6, DONSON, ZNF543, RRN3, MAP3K7, NUP133,
BMI1, ZNF594, ZBTB24, RIMKLB, ZNF678, PGGT1B, TRIM9, ZNF510, AC005307.3, XPO4, PPM1D, BRCA2, KLHL23, MCM3AP, SREK1IP1, STXBP4, SIKE1, PRKG1, POLA1, RAD1, GTF3C3, TRMT11, FANCB, ZNF507, SACS,
NOC3L, BEND4, G2E3, ERI2, ZNF138, TFAM, LONRF2, GXYLT1, ZMYM4, LRRC9, NUP58, RHOXF1P1, KIF20B, PRPF40A, PHF3, BCLAF1, ATP11C, TDG, EYA4, LIN28B, BRIP1, ELOA, KBTBD6, IREB2, FIGNL1,
ZNF749, SLC35F1, HNRNPR, DNA2, C21orf91, ANKRD18EP, MFAP3, SCML2, LARS1, ABCB10, FAM169A, TOP2A, ZNF180, XRCC5, ZNF790, LGR5, RABEP1, DHX57, ALG6, CUL5, ARHGAP20, ANKRD18A, CDK1, TNPO1, TTK,
BTF3L4, ETNK1, NDC1, FEM1B, DCLRE1A, NCR3LG1, JADE3, RMND5A, GART, KRT18P31, TMEM167A, SRSF1, ZNF226, CAND1, G3BP1, HEATR6, DDX20, C5orf34, DHX9, RP11-746P2.3, LSM11, CENPF, GOPC, ZNF112, TRUB1,
WDR36, CHD8, BRWD1, ERLEC1P1, ZSCAN12, LBR, RBAK, DICER1, SRSF2, CTDSPL2, CCT8, BARD1, C6orf120, ZNF222, ZNF92, RP1-152L7.5, PAX3, FBXW11, SOCS4, SUV39H2, USP9X, POLR1B, GAPDHS, EIF2S3, ULK4P3,
RAB11FIP2, ANAPC1, PDK3, C17orf58, SKIC3, USP1, KLHL42, ZNF256, DEPDC1, TRMT5, SMARCAD1, C21orf58, ADGRV1, ZYG11B, PDCD11, NSD1, OBI1, PGM3, SYNCRIP, MCM3, RBM12B, ZNF224, BEND3, RBM27, MED12L,
VRK1, MDN1, ELOVL4, SUB1, MIB1, ZNF567, AGTPBP1, USP28, PPP4R2, ZMYM1, FANCI, MIS18A, ADO, ZFR, RBM15, RHOT1, TCERG1, KANSL2, TEX15, ZNF805, DIMT1, PWP2, RPAP3, HMGN1, UBE3A,
HACD3, KNL1, RANBP2, LEMD3, PRTG, PRKDC, RP11-486O13.5, AC243790.1, ZNF416, KIAA1143, TAF2, THAP12, SUMO2, ADAMTS20, MIS18BP1, SUZ12, GCFC2, BRMS1L, CCDC117, HNRNPC, ZNF644, APC, ASNSD1, SRSF7, DOP1A

Transcription factor: ZNF420 (zinc finger protein 420)
